# mmu-miR-350-5p

Organism: Mus musculus
Source: DIANA-TarBase v9

Targets supported by HITS-CLIP (54):
Adipor1, C1d, C2cd2, Casd1, Cd302, Coa5, Dcaf10, Ddx5, Dock10, Ehmt1, Faf2, Fastk, Fbrsl1, Fbxw11, Fcho2, Flnc, Frmd4b, Frmd5, Hipk3, Hspb6, Ino80c, Ipo7, Kif5b, Klhl15, Kri1,
Lonp2, Mbd5, Mrps35, Myh6, Nxf1, Pald1, Pcx, Plec, Ppp1r13b, Ppp1r3b, Prpf8, Rab23, Rb1, Rbpms, Rnls, Samd9l, Slc38a2, Srpk1, Stt3a, Sympk, Synpo2, Tmem168, Tns1, Ttc17, Usp34,
Vcam1, Xpo1, Zcchc2, Zfp800

Targets supported by qCLASH (1):
Mlec
